# cellular response to nitrogen starvation

Organism: Homo sapiens
Source: Harmonizome dataset GO Biological Process Annotations 2023
Set type: biological process
Association: gene-biological process associations from curated gene annotations
Measurement: association by literature curation

Any process that results in a change in state or activity of a cell (in terms of movement, secretion, enzyme production, gene expression, etc.) as a result of deprivation of nitrogen. (Gene Ontology, GO_0006995)

Genes (12):
GABARAPL2, GABARAP, MAP1LC3B, MAP1LC3A, GABARAPL1, MAP1LC3B2, GABARAPL3, MAP1LC3C, BECN1, ATG7, ATG5, BECN2

Link: http://amigo.geneontology.org/amigo/term/GO_0006995
